Organism: Homo sapiens
Source: miEAA, miRTarBase mature

microRNAs (15):
- hsa-miR-192-5p
- hsa-miR-548g-5p
- hsa-miR-580-3p
- hsa-miR-455-5p
- hsa-miR-19a-3p
- hsa-miR-548aw
- hsa-miR-548x-5p
- hsa-miR-548aj-5p
- hsa-miR-1468-3p
- hsa-miR-19b-3p
- hsa-miR-548f-5p
- hsa-miR-4499
- hsa-miR-873-3p
- hsa-miR-4263
- hsa-miR-4427

microRNA set: ERCC4
